ureteric bud invasion
Mus musculus, Gene Ontology annotations

The process in which the ureteric bud grows along its axis and contributes to the formation of the metanephros.

Identifier: GO:0072092
Parent terms: is a developmental growth involved in morphogenesis; part of ureteric bud elongation; part of metanephric renal vesicle formation
Aspect: biological process
Evidence codes: IBA biological aspect of ancestor; IMP mutant phenotype

Genes annotated directly (3):
- Fmn1 (formin 1): acts upstream of or within, IMP (occurs in ureteric bud) PMID:7517224
- Kif26b (kinesin family member 26B): acts upstream of or within, IMP PMID:20439720 | involved in, IBA
- Sall1 (spalt like transcription factor 1): acts upstream of or within, IMP PMID:16839447 | involved in, IMP PMID:11688560; IMP PMID:16839447
